Organism: Danio rerio
Source: ZFIN single-gene phenotypes, by affected structure or process
Aspect: biological process

Genes whose perturbation gives this phenotype (3):
- fn1a (fibronectin 1a): (disrupted) fn1a<tl43c/tl43c> ZDB-PUB-121102-42
- p4htmb (prolyl 4-hydroxylase, transmembrane b): (disrupted) WT + MO1-p4htmb ZDB-PUB-101027-9
- itga5 (integrin subunit alpha 5): (disrupted) itga5<kt451/kt451> ZDB-PUB-121102-42

Further genes annotated to more specific terms (2):
ptk2ab, vps45

Phenotype: lens fiber cell development
The process whose specific outcome is the progression of a lens fiber cell over time, from its formation to the mature structure. Cell development does not include the steps involved in committing a cell to a lens fiber cell fate. A lens fiber cell is any of the elongated, tightly packed cells that make up the bulk of the mature lens in a camera-type eye.
Identifier: GO:0070307
Synonyms: lens fibre cell development
Parent terms: is a epithelial cell development; part of lens fiber cell differentiation
Child terms with annotated genes: lens fiber cell morphogenesis (4)
